negative regulation of retinal cone cell fate commitment
Mus musculus, Gene Ontology annotations

Any process that increases the process in which a cell becomes committed to a retinal cone cell fate. Retinal cone cell fate commitment is the process in which the developmental fate of a cell becomes restricted such that it will develop into a retinal cone cell.

Identifier: GO:0060226
Parent terms: is a negative regulation of cell fate commitment; is a negative regulation of photoreceptor cell differentiation; is a regulation of retinal cone cell fate commitment
Regulates: negatively regulates retinal cone cell fate commitment
Aspect: biological process
Evidence codes: IMP mutant phenotype

Genes annotated directly (1):
- Casz1 (castor zinc finger 1): acts upstream of or within, IMP PMID:25654255
